DRGX (dorsal root ganglia homeobox)
Homo sapiens, ChEA3 tissue library, hematopoietic

Content: genes co-expressed with the factor in samples of this tissue

Co-expressed genes (300):
UBTFL7, AC002985.3, SOS1, CUBNP3, RPS20P31, RPS4XP16, RP13-488H8.1, DPY19L4, ATPSCKMT, ARHGEF7, ERICH6, ARL5B, CUBN, NLRC5, DUSP5P2, PFKFB4, SUGT1P2, VKORC1L1, KBTBD11, IFT80, USP41P, HRK, CTC-493P15.2, KPNA6, CTD-2339M3.1,
ARF4P1, C18ORF21, SIAH1, CYREN, CTD-2200P10.1, ZXDA, UBE2D3P1, CH17-219N22.1, TMED11P, SIRAL2, DUX4L26, PDCL, RP11-453N3.1, MORF4, FAM184A, WHAMMP3, FXYD2, MND1, ARID3B, COG2, SEMA6C, TRPC1, ZBTB18, OPALIN, CLEC4A,
RP11-432B6.3, PHB1P6, ARL1, CHRNA3, ZNF736P9Y, AC000041.8, C1QTNF9, PTDSS1, RP11-403N16.5, CEP97, MARCHF4, FAM13A, POTEE, GRID1, DBH, FLAD1, MTCO1P4, SUMO2, DCTN5, PIGV, ANKHD1, SORBS3, RP11-317N8.4, ZC3H6, EXOC6B,
PCDH9, NOL8P1, PHOX2B, CDK5R2, RPL34P33, RPL23AP49, GNAO1, GAPDHP68, SMTNL1, CHGA, CYTIP, MRPL42, SNX16, HMHB1, DENND10P1, DDR1, SRRM3, ACTG1P14, RANBP2, RPL21P71, L1CAM, HSD17B10, TH, MAPKAP1, BLOC1S4,
CELF3, IGSF9B, BTRC, TRIM54, CNTFR, SLC18A3, INA, MARCHF11, TRIM67, KCNQ5, RP11-630I5.1, TFAP2B, STMN2, PHF21B, MAB21L1, PHYHIPL, RRP36, CPLX2, NEFL, PRPH, RP13-104F24.3, HMX1, CH17-140K24.5, SNAP91, NEFM,
DRC8, TAGLN3, PHOX2A, NRCAM, HRH3, WBP4, ENPP5, NSG2, CERS6, FAM163B, HAND2, SHC3, PLCH1, MAP2, PCDHA8, ATF7, MAB21L2, ATPAF2, MYCN, RGS5, NFKB2, AOX2P, RP11-701H24.9, TLX2, ELAVL4,
CBL, GRIA2, KDM6B, IL6, VGF, INSM2, VIP, GAP43, SERPINB2, NMNAT2, ADAMTS9, ARGFX, DDC, AC025750.5, PDZD4, NACAD, SNAP25, FAM167A, KIF5C, SMAD5, TBX3, FABP6, TUB, SCRT2, TPBGL,
ATP1A3, ST8SIA2, PFN2, MTND2P28, HSPA4, HOXC5, MTERF4, ADAMTS19, USP9YP3, ZFP69, FAIM2, KRTAP5-2, ZNF671, PCDHB6, SYNPO2, TBX2, HOXD9, AC013444.1, AC009336.19, HOXD4, SCG2, DPYSL4, TSSK6, RP11-264F23.1, PLPPR5,
CHST8, RTL5, SLITRK6, LGR5, RP11-134F2.8, UNC5B, SYN2, C14orf132, MOSPD3, DQX1, HOXC8, RIMS4, PLEKHB2, PRSS12, CLVS2, LYRM9, FAM222A, XKR7, GNG2, SCGN, C7, SCRT1, PCDHB4, NARS2, RIMBP2,
HERPUD1, HPCAL4, CACNG7, MEX3A, CEND1, SFRP1, TMSB10P1, ELAVL3, ANK2, ELK3, CHRM2, RPL7P2, FKBP3, PCDHA12, AC009060.2, AC009014.3, NUDT1, CNTN2, FEV, GRIN1, GPR50, KCNC1, NKAIN1, HOXC4, ODAM,
SYN1, LRIG1, UCHL1, PDE1A, SLC6A15, RBFOX2, INSRR, VHL, CRYZL1, P2RX1, MARCKS, CHRNB2, JPH4, DOK4, KIF21A, PLPPR4, TTC41P, RP11-656G20.1, LAMB4, RNF5, LRRC4B, PCDHA11, GAL3ST3, PLEKHM2, IGKV2D-30,
KIAA0408, TUBB2B, RP11-415I12.2, DKC1, SYT4, DTX3L, TCEAL7, ACTL6B, OR5AO1P, TMEM198, IGFBPL1, DCX, CRMP1, KIF26B, CCND1, ZNF284, CNTN1, NUP153, TMEM268, RPL7AP34, OR5B21, ADAM23, GPRIN1, KLHL13, ULBP1
